Transcription factor: ZNF587B (zinc finger protein 587B)
Species: Homo sapiens
Database: ChEA3, ARCHS4 co-expression library
Content: the 300 genes whose expression follows the factor's most closely across public RNA-seq samples

Co-expressed genes (300):
CRIPTO, ADAM19, L1TD1, HELLS, G3BP1, ZFP42, TERF1, NR6A1, USP44, SET, NANOG, SINHCAF, LSM12, POLR3G, NPM1, ZNF121, ZNF814, TRIM71, EIF4E, SMG1, TMEM33, ZNF587, PAICS, MDN1, SKIL,
DNMT3B, NUP43, TOR1AIP2, DPPA4, ZNF850, AASS, TMED4, THRAP3, NUCB1, EIF1AD, SMG1P1, DCAF13, RRP15, APELA, VRTN, SENP5, RBM28, PHC1, JARID2, ATP6V0C, RAB5C, MPV17L, NAA15, MAST3, NUP155,
ZNF562, ABHD12B, MRPL42, VSIG10, RIF1, GDI1, PRDM14, MSH2, WDR12, TLE5, PHACTR2, WBP2, RBM27, AEBP2, LIN28A, GRINA, SDF4, SLC16A1, DNMT3A, RAB11B, BEND3, ZNF101, GNB2, PRPS2, SALL4,
ZNF552, HSP90AB1, CRIPTO3, MDM4, MAK16, CFL1, QTRT2, DNAJB2, HSPD1, CNMD, MAP7D1, NUP107, SRSF10, MLYCD, EXOSC6, ZNF649, CNOT9, RTL8C, PRKACA, GNB1, ANKRD18CP, GINS1, EIF2S3, TNRC6B, NASP,
SRSF6, PRPF40A, IDH1, CALM3, CD81, ATP6AP1, CEP20, BAG4, PAFAH1B2, DDX21, SRSF3, MAP3K2, CLSTN1, ZNF207, MINK1, TTF2, MTMR14, XRCC5, PPP6R3, DCP2, KNOP1, ZNF544, GJC1, TRIM59, NUP50,
ATAD5, MGA, PSMA3, ANP32E, FLOT1, MMS22L, CPSF2, DNAJC3, RNF187, SLC7A3, AFG2A, BPTF, CLPTM1, CTDNEP1, NOL9, JADE1, TSR1, HHLA1, GON4L, LARS1, AQR, ATN1, TBL1XR1, WDR36, RAB1B,
GLB1L3, ARID2, PUM3, PSMD11, CHEK2, DNA2, FUBP1, C13orf42, MTAP, WDHD1, IGF2BP3, VASH2, ZNF286A, ZNF358, PAK1IP1, DCAF16, LCLAT1, ELK4, HNRNPH1, DFFA, LIN28B, SYNCRIP, CAPNS1, PTTG1IP, METTL8,
PIP5K1C, CSNK1A1, KIF20B, MSH6, BCAT1, SSB, INO80D, ZIC2, HAUS1, CYB5R3, DDX18, HEATR1, TMTC3, UTP6, TLK1, BNIP3P17, BSG, POLR3K, EEF1E1, CHEK1, NDFIP1, ZC3H12D, TIGD1, SEPHS1, GIPC1,
EPHA1, IARS1, AP2M1, ENOSF1, DAB2IP, ARHGDIA, CHMP4B, PAWR, TIMP2, PAN3, UGP2, ABCE1, TIMCC, PTPA, PLEKHM2, DDX10, MAPK1IP1L, MAPRE3, RPAP2, BRCA2, ARID1B, NSD1, ATXN3, LMF2, HNRNPU,
CBX5, CDK16, TOLLIP, APH1A, QSER1, RARS1, TFAM, CASP2, PPDPF, BTBD2, CCNC, PPP1CB, TRPM7, SORBS3, EYA3, MCM8, NIP7, AMD1, SMG1P3, MTPAP, ZNF732, ZBTB37, CLTB, TTC22, POLR2J3,
MTSS2, CECR2, WDR43, SKA1, HELB, NOP58, GAA, ARL8A, HLA-DPB2, TOM1L2, RHOC, SAR1A, PPAT, SYNJ2BP, LDHB, ORC2, CXADR, HNRNPA1P54, SZRD1, SFT2D2, ZNF431, CDC6, ACADVL, ANKRD10, SUPT16H,
NOLC1, NOM1, ZNF589, FAM219A, RSL1D1, BLM, FLVCR1, CAPZA1, GTF2H2, CHD1, SLC30A7, MLLT1, PPP2R5B, PUS7L, APP, CCDC138, ENAH, TBC1D9B, SMARCC1, ZFAND3, PSIP1, EIF3M, TMEM41B, CHML, MYSM1
